# Enlargement of the ankles

Organism: Homo sapiens
Source: DisGeNET, all sources
Class: Finding

Score 0.1 to 0.3 (6):
CLCN5, CYP27B1, MYH7, VDR, CYP2R1, SLC34A3

UMLS: C1838664
